# 17 iModulon

Organism: Methylotuvimicrobium buryatense 5GB1
Source: iModulonDB, dataset modulome
Method: independent component analysis of an RNA expression compendium
Expression variance explained: 3.69%

Member genes:
- EQU24_RS00780: hypothetical protein
- EQU24_RS01130: ATP-binding protein [Intracellular trafficking, secretion, and vesicular transport]
- EQU24_RS01170: Y-family DNA polymerase [Replication, recombination and repair]
- umuD (EQU24_RS01175): translesion error-prone DNA polymerase V autoproteolytic subunit [Transcription]
- EQU24_RS01340: hypothetical protein [Function unknown]
- EQU24_RS01345: type II toxin-antitoxin system HipA family toxin [Function unknown]
- EQU24_RS01350: helix-turn-helix transcriptional regulator [Transcription]
- EQU24_RS01360: AAA family ATPase [Post-translational modification, protein turnover, and chaperones]
- EQU24_RS01365: hypothetical protein
- lexA (EQU24_RS01385): transcriptional repressor LexA [Transcription]
- EQU24_RS01390: hypothetical protein
- EQU24_RS01580: hypothetical protein
- EQU24_RS01585: DUF2817 domain-containing protein [Amino acid transport and metabolism]
- EQU24_RS01935: type II toxin-antitoxin system VapC family toxin [Amino acid transport and metabolism]
- EQU24_RS02775: AAA family ATPase [Post-translational modification, protein turnover, and chaperones]
- EQU24_RS04285: type II toxin-antitoxin system RelE/ParE family toxin [Function unknown]
- EQU24_RS04290: DNA-binding transcriptional regulator [Transcription]
- EQU24_RS06225: hypothetical protein
- EQU24_RS06290: M48 family metalloprotease
- EQU24_RS06390: IS66 family transposase [Replication, recombination and repair]
- EQU24_RS06885: Rpn family recombination-promoting nuclease/putative transposase [Function unknown]
- EQU24_RS07240: DUF2934 domain-containing protein [Lipid transport and metabolism]
- EQU24_RS07375
- EQU24_RS07680: hypothetical protein
- umuD (EQU24_RS08005): translesion error-prone DNA polymerase V autoproteolytic subunit [Transcription]
- EQU24_RS08695: OmpA family protein [Cell wall/membrane/envelope biogenesis]
- EQU24_RS08775: copper resistance protein [Inorganic ion transport and metabolism]
- EQU24_RS10300: hypothetical protein
- EQU24_RS10730: hypothetical protein [Function unknown]
- EQU24_RS12095: cytochrome c [Energy production and conversion]
- EQU24_RS13975
- ctaD (EQU24_RS14125): cytochrome c oxidase subunit I [Energy production and conversion]
- coxB (EQU24_RS14130): cytochrome c oxidase subunit II [Energy production and conversion]
- EQU24_RS14140: bacteriohemerythrin [Inorganic ion transport and metabolism]
- umuD (EQU24_RS16885): translesion error-prone DNA polymerase V autoproteolytic subunit [Transcription]
- EQU24_RS16890: Y-family DNA polymerase [Replication, recombination and repair]
- EQU24_RS17010: hypothetical protein
- nifH (EQU24_RS17065): nitrogenase iron protein [Inorganic ion transport and metabolism]
- nifT (EQU24_RS17080): putative nitrogen fixation protein NifT [Secondary metabolites biosynthesis, transport, and catabolism]
- EQU24_RS17140: hypothetical protein [Function unknown]
- EQU24_RS17150: hypothetical protein [Function unknown]
- EQU24_RS17185: IS66 family transposase [Replication, recombination and repair]
- EQU24_RS17440: PIN domain-containing protein [Function unknown]
- EQU24_RS17445: hypothetical protein
- EQU24_RS17450: hypothetical protein
- EQU24_RS17460: sel1 repeat family protein
- EQU24_RS17465: hypothetical protein
- EQU24_RS17470: NYN domain-containing protein [Function unknown]
- EQU24_RS18395: ISNCY family transposase [Replication, recombination and repair]
- EQU24_RS18435: helix-turn-helix domain-containing protein [Transcription]
- EQU24_RS18440: type II toxin-antitoxin system RelE/ParE family toxin [Function unknown]
- lexA (EQU24_RS18955): transcriptional repressor LexA [Transcription]
- EQU24_RS18960: hypothetical protein
- EQU24_RS19140: carbonic anhydrase [Inorganic ion transport and metabolism]
- acnA (EQU24_RS19875): aconitate hydratase AcnA [Energy production and conversion]
- EQU24_RS19880: hypothetical protein
- lexA (EQU24_RS19890): transcriptional repressor LexA [Transcription]
- EQU24_RS19980: hypothetical protein
- EQU24_RS20235: hypothetical protein [Replication, recombination and repair]
- EQU24_RS20320: DUF2442 domain-containing protein [Function unknown]
- EQU24_RS20680: hypothetical protein
- EQU24_RS20925: Txe/YoeB family addiction module toxin [Function unknown]
- EQU24_RS20930: hypothetical protein [Signal transduction mechanisms]
- EQU24_RS20935: type II toxin-antitoxin system PemK/MazF family toxin [Signal transduction mechanisms]
- EQU24_RS20950: ISKra4 family transposase [Replication, recombination and repair]
- EQU24_RS21765: aspartate aminotransferase family protein [Amino acid transport and metabolism]
- EQU24_RS21860: type II toxin-antitoxin system HicA family toxin [Function unknown]
- EQU24_RS21870: hypothetical protein

Category: Uncharacterized
